Echovirus E24 3D
Homo sapiens, Enrichr library Virus-Host PPI P-HIPSTer 2020

Set type: human proteins that interact, or are predicted to interact, with a virus or viral protein
Resource: http://phipster.org/

Genes (34):
- STAT3 (signal transducer and activator of transcription 3)
- TERF2 (telomeric repeat binding factor 2)
- EGFR (epidermal growth factor receptor)
- TRIB3 (tribbles pseudokinase 3)
- YWHAE (tyrosine 3-monooxygenase/tryptophan 5-monooxygenase activation protein epsilon)
- NPM1 (nucleophosmin 1)
- APP (amyloid beta precursor protein)
- CD8A (CD8 subunit alpha)
- BRCA1 (BRCA1 DNA repair associated)
- MSN (moesin)
- YWHAZ (tyrosine 3-monooxygenase/tryptophan 5-monooxygenase activation protein zeta)
- ESR1 (estrogen receptor 1)
- CDK2 (cyclin dependent kinase 2)
- TP53 (tumor protein p53)
- SQSTM1 (sequestosome 1)
- GRB2 (growth factor receptor bound protein 2)
- BAG3 (BAG cochaperone 3)
- CUL1 (cullin 1)
- RAD23B (RAD23 nucleotide excision repair protein B)
- CYC1 (cytochrome c1)
- CXADR (CXADR cell adhesion molecule)
- YWHAH (tyrosine 3-monooxygenase/tryptophan 5-monooxygenase activation protein eta)
- YWHAQ (tyrosine 3-monooxygenase/tryptophan 5-monooxygenase activation protein theta)
- CD55 (CD55 molecule (Cromer blood group))
- ATM (ATM serine/threonine kinase)
- YWHAB (tyrosine 3-monooxygenase/tryptophan 5-monooxygenase activation protein beta)
- TAP2 (transporter 2, ATP binding cassette subfamily B member)
- SFN (stratifin)
- UBC (ubiquitin C)
- ING2 (inhibitor of growth family member 2)
- YWHAG (tyrosine 3-monooxygenase/tryptophan 5-monooxygenase activation protein gamma)
- ELAVL1 (ELAV like RNA binding protein 1)
- CUL3 (cullin 3)
- HDAC1 (histone deacetylase 1)
